central nervous system mesenchymal non-meningothelial tumor
Homo sapiens, Harmonizome dataset DISEASES Text-mining Gene-Disease Association Evidence Scores

Set type: disease
Association: gene-disease associations from automated text-mining of biomedical literature
Measurement: association by text-mining

Genes (24):
MYOD1 CD99 PAX3 MYF6 PAX7 CENPV ETV1 MYOG EWSR1 MYF5 HMGA1 ETV6 WT1 PIDD1 FUS HMGA2 CD34 HBA1 HBA2 LCK NPY KRT20 KRT7 MB
